# Human rhinovirus A10 2A

Organism: Homo sapiens
Source: Enrichr library Virus-Host PPI P-HIPSTer 2020
Set type: human proteins that interact, or are predicted to interact, with a virus or viral protein
Resource: http://phipster.org/

Genes (12):
GRB2, YWHAE, YWHAB, YWHAQ, STAT1, YWHAG, YWHAZ, STAT3, SRC, ARHGEF4, YWHAH, SFN
